Cysteine biosynthesis
Homo sapiens, Human Protein Atlas

Genes (2):
- CBS (cystathionine beta-synthase)
- CTH (cystathionine gamma-lyase)
